# cfa-miR-543

Organism: Canis lupus familiaris
Source: miRDB v6.0
Method: targets predicted by MirTarget, scored from 50 to 100; a score above 80 is most likely real

Predicted targets, score 80 to 90 (89):
ACBD4, ADAM23, ADGRB3, AHCTF1, AKAP6, ARIH1, ATP11C, AUTS2, BLTP3B, BTBD3, C10H12orf56, C17H2orf68, C21H11orf58, CA8, CC2D2B, CCAR1, CCDC141, CDH2, CHKA, CMKLR2, CPT1A, CREG2, DCP1A, DENND4C, DHX15,
DLX5, DYNC2I1, EAF1, EEA1, EEF2KMT, EIF4A2, ETV1, EXO1, FAM117A, FAM133A, FAM13B, FHIP1B, FOXN2, FOXP1, FZD4, GAPVD1, GBE1, GPBP1, GSKIP, HAO1, HIC2, IL1A, ING1, ITCH, KCNS2,
KDM5A, KLHL24, KLHL5, LOC487974, LPAR4, MANEA, MAP2K1, MATR3, MLF1, MTF2, NELFA, NOD2, NPM1, OPA1, PCBP1, PCGF6, PER3, PPP3R1, PPP4R2, PRTG, PSPC1, PTPRB, PXK, RAB11A, RABL3,
RBM26, RNF141, SCAF11, SEMA3D, TM4SF18, TOP2A, TRAM1, UBE2W, WASF1, WASL, ZCCHC4, ZFAND5, ZNF334, ZNF846

Predicted targets, score 90 to 100 (40):
- ABHD13 (abhydrolase domain containing 13)
- ADPRH (ADP-ribosylarginine hydrolase)
- ATXN1 (ataxin 1)
- B3GALT1 (beta-1,3-galactosyltransferase 1)
- CGGBP1 (CGG triplet repeat binding protein 1)
- DCLK1 (doublecortin like kinase 1)
- DMXL2 (Dmx like 2)
- FAM228B (family with sequence similarity 228, member B)
- FBXO34 (F-box protein 34)
- FGF12 (fibroblast growth factor 12)
- GK5 (glycerol kinase 5)
- GRIK2 (glutamate ionotropic receptor kainate type subunit 2)
- HS2ST1 (heparan sulfate 2-O-sulfotransferase 1)
- ITPR2 (inositol 1,4,5-trisphosphate receptor type 2)
- KIN (Kin17 DNA and RNA binding protein)
- LEAP2 (liver enriched antimicrobial peptide 2)
- LHX9 (LIM homeobox 9)
- LMO1 (LIM domain only 1)
- LOC488947 (interferon-induced protein with tetratricopeptide repeats 1)
- METAP1 (methionyl aminopeptidase 1)
- NLN (neurolysin)
- NMNAT3 (nicotinamide nucleotide adenylyltransferase 3)
- NWD2 (NACHT and WD repeat domain containing 2)
- OSBPL3 (oxysterol binding protein like 3)
- OSBPL8 (oxysterol binding protein like 8)
- PABPC5 (poly(A) binding protein cytoplasmic 5)
- PID1 (phosphotyrosine interaction domain containing 1)
- POC5 (POC5 centriolar protein)
- RPP21 (ribonuclease P/MRP subunit p21)
- SERPINB10 (serpin family B member 10)
- SGO1 (shugoshin 1)
- SIRT1 (sirtuin 1)
- SPTY2D1 (SPT2 chromatin protein domain containing 1)
- STT3B (STT3 oligosaccharyltransferase complex catalytic subunit B)
- TCERG1 (transcription elongation regulator 1)
- TMA16 (translation machinery associated 16 homolog)
- TNFSF11 (TNF superfamily member 11)
- ZBTB43 (zinc finger and BTB domain containing 43)
- ZNF280D (zinc finger protein 280D)
- ZZZ3 (zinc finger ZZ-type containing 3)

Transcript models since retired from RefSeq, score 80 or more (243):
XM_014118281, XM_014113904, XM_014110864, XM_005617469, XM_014113040, XM_005633297, XM_014119139, XM_005626405, XM_014108847, XM_005637941, XM_014107005, XM_014106638, XM_547336, XM_005624533, XM_005622974, XM_014121097, XM_014122436, XM_003432014, XM_005621914, XM_005635352, XM_005638474, XM_005640363, XM_014118282, XM_014108848, XM_014112852,
XM_005626406, XM_014107070, XM_014114899, XM_014111338, XM_847826, XM_005624629, XM_014113584, XM_014109958, XM_014106491, XM_005629180, XM_014108745, XM_014117207, XM_005640259, XM_014119900, XM_014111570, XM_014122424, XM_014110566, XM_005622432, XM_005621915, XM_005618245, XM_014106654, XM_005641264, XM_014106653, XM_005627651, XM_014109166,
XM_005619549, XM_005642393, XM_005641861, XM_014108855, XM_855759, XM_005637948, XM_014108747, XM_014106656, XM_005631776, XM_014106375, XM_014117208, XM_014107554, XM_005635797, XM_014119579, XM_845525, XM_014113907, XM_014113903, XM_005617209, XM_005633298, XM_005639159, XM_535608, XM_014113897, XM_003640173, XM_005623774, XM_014117205,
XM_005629169, XM_014111571, XM_014118172, XM_014106648, XM_014108849, XM_005626589, XM_005627647, XM_005642434, XM_005627649, XM_014112853, XM_014117998, XM_005636951, XM_005629425, XM_014110567, XM_005627648, XM_005641262, XM_005628642, XM_005620893, XM_535503, XM_014108853, XM_014121095, XM_005632916, XM_005626407, XM_005637950, XM_005637953,
XM_014119899, XM_005629372, XM_014110867, XM_014121096, XM_014117660, XM_014119573, XM_005620894, XM_005628575, XM_005626403, XM_005635798, XM_014107071, XM_014108845, XM_014122627, XM_014109374, XM_014108938, XM_014117060, XM_005618875, XM_005617571, XM_014115836, XM_005630066, XM_005633288, XM_014115255, XM_014118118, XM_014117209, XM_005641860,
XM_539059, XM_014110564, XM_014106719, XM_014121521, XM_014110717, XM_005624532, XM_014117787, XM_005629168, XM_005622962, XM_014117064, XM_014115451, XM_014119140, XM_005637952, XM_535270, XM_005637949, XM_014110718, XM_003639531, XM_005637947, XM_005629338, XM_542901, XM_014106579, XM_014120300, XM_005618628, XM_005633299, XM_014121920,
XM_014113896, XM_014120301, XM_005615759, XM_014109957, XM_014113898, XM_014108850, XM_856844, XM_014119430, XM_014122435, XM_014107396, XM_005636618, XM_005618246, XM_005626404, XM_534828, XM_014118280, XM_005640271, XM_014119429, XM_014120299, XM_005632461, XM_014116510, XM_014119119, XM_005615756, XM_005633287, XM_014119576, XM_014119572,
XM_014121919, XM_005631991, XM_014110563, XM_014120304, XM_005615758, XM_014113900, XM_014122810, XM_014109378, XM_014108846, XM_005626666, XM_014118119, XM_014110719, XM_014117204, XM_014113039, XM_014116511, XM_005637942, XM_014121497, XM_014120836, XM_014109459, XM_014109189, XM_005641885, XM_857973, XM_005637951, XM_005627709, XM_534554,
XM_014121378, XM_014111572, XM_014108854, XM_535940, XM_014106369, XM_014121269, XM_014116148, XM_014106376, XM_005628641, XM_014115256, XM_005641261, XM_005637108, XM_014119555, XM_005632260, XM_014119428, XM_005627655, XM_014115257, XM_005640258, XM_014113906, XM_014116634, XM_005627650, XM_014122624, XM_014120835, XM_014115835, XM_005640579,
XM_014106367, XM_845564, XM_014117062, XM_005637944, XM_005615653, XM_005632256, XM_014117206, XM_014120337, XM_014120302, XM_014117226, XM_014119431, XM_005623424, XM_014115260, XM_005615757, XM_005629173, XM_014106368, XM_539791, XM_005640314
